Disease: overactive bladder syndrome
Species: Drosophila melanogaster
Database: Alliance of Genome Resources disease annotations
Description: A bladder disease characterized by urinary urgency without urinary tract infection or obvious pathology, usually accompanied by urinary frequency and nocturia.
Identifier: DOID:0070355
Synonyms: OAB; overactive bladder; Overactive Detrusor; Overactive Detrusor Function; overactive urinary bladder; urgency-frequency syndrome
Parent terms: is a syndrome; is a bladder disease; is a Lower Urinary Tract Symptoms
Evidence codes: IEA electronic annotation

Associated genes (3):
- nan (nanchung): marker via orthology, IEA based on Trpv1 (Rno)
- vn (vein): marker via orthology, IEA based on Nrg1 (Rno)
- TrpA1 (Transient receptor potential cation channel A1): implicated via orthology, IEA based on Trpa1 (Rno)
